Disease: palmoplantar keratosis
Species: Drosophila melanogaster
Database: Alliance of Genome Resources disease annotations
Description: A keratosis characterized by abnormal thickening of the palms and the soles.
Identifier: DOID:3390
Synonyms: Hyperkeratosis Palmaris et Plantaris; Keratosis Palmaris et Plantaris; Palmoplantar Keratoderma; Palmoplantar Keratodermas; palmo-plantar keratodermas; Palmoplantar Keratoses
Parent terms: is a keratosis; is a Genetic Skin Diseases
Child terms with annotated genes: nonepidermolytic palmoplantar keratoderma (23); CEDNIK syndrome (1); punctate palmoplantar keratoderma (1); inflammatory poikiloderma with hair abnormalities and acral keratoses (1); palmoplantar keratoderma-esophageal carcinoma syndrome (1); Schopf-Schulz-Passarge syndrome (1); mutilating palmoplantar keratoderma with periorificial keratotic plaques (3); Diffuse Palmoplantar Keratoderma (20)
Evidence codes: IEA electronic annotation

Associated genes (1):
- arm (armadillo): implicated via orthology, IEA based on JUP (Hsa)

Further genes annotated to more specific terms (29):
bib, CG32109, CG45049, Drip, Eglp1, Eglp2, Eglp4, Kank, LTV1, nan, nec, rho-5, S2P, Snap29, Spn27A, Spn28B, Spn28Da, Spn28Db, Spn28F, Spn31A, Spn38F, Spn42Dc, Spn42Dd, Spn43Aa, Spn47C,
Spn53F, Spn88Ea, Spn88Eb, Wnt10
